Disease: CHD8 overgrowth syndrome
Species: Homo sapiens
Database: Orphanet rare diseases and associated genes
Description: A rare multiple congenital anomalies/dysmorphic syndrome characterized by mild to moderate intellectual disability, autism spectrum phenotype, macrocephaly, tall stature, gastrointestinal problems (including recurrent constipation), distinctive facial features (including wide-set eyes with down-slanted palpebral fissure, broad nose with full nasal tip, pointed chin and broad forehead with prominent supraorbital ridge) and sleep problems. Other clinical manifestations include anxiety problems, attention problems, impaired social interactions and seizures.
Identifier: ORPHA:642675
Parent terms: is a Overgrowth syndrome; is a Multiple congenital anomalies/dysmorphic syndrome-intellectual disability; is a Genetic multiple congenital anomalies/dysmorphic syndrome-intellectual disability

Associated genes (1):
- CHD8 (chromodomain helicase DNA binding protein 8): disease-causing germline mutation(s) (loss of function), PMID:24998929 PMID:26789910
